microRNA set: SYNJ1
Species: Homo sapiens
Database: miEAA, NPInter mature

microRNAs (66):
hsa-miR-101-3p hsa-miR-103a-2-5p hsa-miR-107 hsa-miR-1184 hsa-miR-1200 hsa-miR-1208 hsa-miR-1244 hsa-miR-125b-2-3p hsa-miR-1301-3p hsa-miR-1304-5p hsa-miR-1324 hsa-miR-137-3p hsa-miR-140-3p hsa-miR-144-3p hsa-miR-145-3p hsa-miR-148a-3p hsa-miR-148b-3p hsa-miR-152-3p hsa-miR-15a-3p hsa-miR-15b-3p hsa-miR-15b-5p hsa-miR-16-1-3p hsa-miR-190a-5p hsa-miR-190b-5p hsa-miR-192-3p
hsa-miR-195-3p hsa-miR-199a-3p hsa-miR-199b-3p hsa-miR-2113 hsa-miR-222-3p hsa-miR-25-3p hsa-miR-302b-3p hsa-miR-302d-3p hsa-miR-3074-3p hsa-miR-3121-3p hsa-miR-3129-5p hsa-miR-3154 hsa-miR-3188 hsa-miR-32-3p hsa-miR-338-3p hsa-miR-363-3p hsa-miR-365a-3p hsa-miR-365b-3p hsa-miR-367-3p hsa-miR-369-3p hsa-miR-374b-3p hsa-miR-376a-3p hsa-miR-376b-3p hsa-miR-376c-3p hsa-miR-378a-3p
hsa-miR-424-3p hsa-miR-4325 hsa-miR-449c-3p hsa-miR-452-3p hsa-miR-466 hsa-miR-488-3p hsa-miR-497-3p hsa-miR-505-3p hsa-miR-508-3p hsa-miR-590-3p hsa-miR-655-3p hsa-miR-765 hsa-miR-891b hsa-miR-92a-1-5p hsa-miR-92b-3p hsa-miR-93-3p
